# Macrotia

Organism: Homo sapiens
Source: DisGeNET, all sources
Class: Congenital Abnormality

Score 0.1 to 0.3 (188):
ABL1 AEBP1 JAG1 AHSG AKT1 ASNS RERE ATP6V1A KIF1A BMP4 BRAF CBL CHRNA1 CHRNA7 CLIC2 DDX3X DYRK1A EIF2S3 ELN EYA1 EZH2 FGFR2 FLNA FMR1 GLI2
GRIA3 GRIA4 GRIN2B GTF2I HNRNPK INSR ITGA3 ITGB6 KCNJ1 KRAS LIMK1 LMNA MAN2B1 MECP2 MGAT2 MGP KMT2A NAGLU NBN NDP NHS OPHN1 PRDX1 PAK3 PAX1
PIK3R1 PKHD1 PMM2 PPP1CB MAP2K1 MAP2K2 PSMB8 PTCH1 PTEN NECTIN1 ALDH18A1 RAD21 RAP1A RAP1B DPF2 RFC2 RMRP SALL1 SET SIM1 SLC2A1 SLC16A2 SSR4 CDKL5 ABCC8
TAF1 TAFAZZIN TBCD TRIO TRPS1 UBA1 UBE2A KDM6A CLIP2 ZNF711 SHOC2 KMT2D KDM5C SMC1A NAA10 LAGE3 CASK MBTPS1 EED SYNGAP1 AP1S2 HERC1 AP3D1 BAZ1B AIP
SMC3 FIBP ZNHIT3 SNAP29 GTF2IRD1 PTDSS1 SLC12A6 PQBP1 ALG3 ZMPSTE24 CWC27 APC2 SLC9A6 AGPAT2 YME1L1 WDR4 SRCAP CIT MAN1B1 RAB3GAP1 RAB18 IQSEC2 KDM6B RHOBTB2 DENND5A
MED13L SUZ12 FTSJ1 RAB3GAP2 NIPBL POLR1A SIN3A MMACHC KIFBP ZBTB20 PHGDH BSCL2 TBL2 RBMX PCLO SETD2 ANKRD11 PSAT1 TBX22 TPRKB MBTPS2 ACTL6B OTUD6B NDE1 PHIP
SETD5 OSGEP PACS1 TENM3 HHAT NUP133 TBC1D23 HDAC8 KMT2E NUP107 THOC2 HECW2 PRUNE1 PIEZO2 STEEP1 NSD1 PGAP1 TTI2 SLC2A10 GPR101 FAR1 PHF6 WDR73 SHANK3 ALKBH8
ADAMTSL1 TP53RK TOE1 TBC1D20 MPLKIP CEP120 DZIP1L BRWD3 NALCN KANSL1 NEXMIF CTU2 SLC6A17

UMLS: C0152421
